Organism: Homo sapiens
Source: Enrichr library Azimuth 2023
Set type: marker genes of a cell type
Resource: https://azimuth.hubmapconsortium.org/

Genes (9):
ADAMTS3, ANKRD30B, DCHS2, GULP1, LINC00343, ROBO1, SEC24D, SEMA3A, TRPM3

Set: Motor Cortex-cluster-THEMIS+ LINC00343+ Layer 6 Glutamatergic Neuron
